# Rolandic epilepsy-paroxysmal exercise-induced dystonia-writer's cramp syndrome

Organism: Rattus norvegicus
Source: Rat Genome Database disease ontology annotations
Evidence codes: ISO sequence orthology

An infancy electroclinical syndrome characterized by onset of focal seizures in infancy and exercise-induced dystonia in childhood that has material basis in homozygous or compound heterozygous mutation in the TBC1D24 gene on chromosome 16p13.3.

Genes annotated directly (1):
- Tbc1d24 (TBC1 domain family, member 24): ISO from CTD; ISO from OMIM; ISO from ClinVar PMID:18414213

Identifier: DOID:0111645
Synonyms: EPRPDC; RE-PED-WC; Rolandic epilepsy, with paroxysmal exercise-induced dystonia and writer's cramp; Rolandic-type focal motor epilepsy and exercise-induced dystonia
Parent terms: is a infancy electroclinical syndrome; is a autosomal recessive disease; is a benign epilepsy with centrotemporal spikes; is a dystonia
